Cell type: pulmonary ionocyte, main bronchus
Species: Homo sapiens
Database: Human Reference Atlas ASCT+B tables
Located in: epithelium of main bronchus
Organ: main bronchus

Gene markers (9):
ASCL3, BSND, CDH1, CLCNKB, ELF3, EPCAM, FOXI1, FXYD3, TSPAN1

Protein markers (2):
CDH1, CFTR
